Structure: spermatid
Species: Danio rerio
Database: Alliance of Genome Resources curated wild-type expression
Description: A male germ cell that develops from the haploid secondary spermatocytes. Without further division, spermatids undergo structural changes and give rise to spermatozoa.
Identifier: ZFA:0005769
Parent terms: is a anatomical entity; is a germ line cell; part of testis
Aspect: zebrafish anatomy

Genes expressed here (7):
- adad1 (adenosine deaminase domain containing 1 (testis-specific)): (Adult, RNA in situ) PMID:37552671
- dmrt1 (doublesex and mab-3 related transcription factor 1): (Adult, RNA in situ) PMID:27940159
- edrf1 (erythroid differentiation regulatory factor 1): (Adult, RNA in situ) PMID:35360857
- hsf5 (heat shock transcription factor 5): (Adult, immunohistochemistry) PMID:30566854
- larp1b (La ribonucleoprotein 1B): (Adult, RNA in situ) PMID:35360857
- phc2a (polyhomeotic homolog 2a (Drosophila)): (Adult, RNA in situ) PMID:29985950
- vip (vasoactive intestinal peptide): (Adult, RNA in situ) PMID:38984720
